Set: PMC10838448__F2
Species: Homo sapiens
Database: Harmonizome dataset PFOCR Pathway Figure Associations 2024
Description: RANKL/RANK signaling pathway activates NFATc1 (Pathway Figure Optical Character Recognition, )
Study: PMC10838448
Link: https://pfocr.wikipathways.org/figures/PMC10838448__F2.html
Set type: pathway
Association: protein-pathway associations extracted from figures in published literature
Measurement: association by literature curation

Genes (8):
- ANXA3 (annexin A3)
- BCL3 (BCL3 transcription coactivator)
- HIF1A (hypoxia inducible factor 1 subunit alpha)
- NFAM1 (NFAT activating protein with ITAM motif 1)
- NFATC1 (nuclear factor of activated T cells 1)
- PPP1R18 (protein phosphatase 1 regulatory subunit 18)
- TRAF6 (TNF receptor associated factor 6)
- USP7 (ubiquitin specific peptidase 7)
